Organism: Saccharomyces cerevisiae S288C
Source: Gene Ontology annotations
Aspect: molecular function
Evidence codes: EXP inferred from experiment; IBA biological aspect of ancestor; IDA direct assay; IEA electronic annotation; RCA reviewed computational analysis

Genes annotated directly (1):
- FDH1: enables, EXP PMID:12144528; IDA PMID:21246355; IEA; IBA; 1 more

GO term: formate dehydrogenase (NAD+) activity
Catalysis of the reaction: formate + NAD+ = CO2 + NADH.
Identifier: GO:0008863
Parent terms: is a oxidoreductase activity, acting on CH or CH2 groups, NAD or NADP as acceptor
